Organism: Gallus gallus
Source: miEAA, miRBase Chromosomes precursor

microRNAs (1):
gga-mir-7478

microRNA set: AADN04016299.1
